Organism: Homo sapiens
Source: Enrichr library Orphanet Augmented 2021
Set type: genes associated with a disease
Resource: http://www.orphadata.org/

Genes (102):
- AC013461
- ADAM9 (ADAM metallopeptidase domain 9)
- ADGRG6 (adhesion G protein-coupled receptor G6)
- AFAP1L1 (actin filament associated protein 1 like 1)
- AHNAK2 (AHNAK nucleoprotein 2)
- AMOTL2 (angiomotin like 2)
- ARHGAP29 (Rho GTPase activating protein 29)
- ARHGEF28 (Rho guanine nucleotide exchange factor 28)
- ARSJ (arylsulfatase family member J)
- ASAP2 (ArfGAP with SH3 domain, ankyrin repeat and PH domain 2)
- ASPH (aspartate beta-hydroxylase)
- BCAR3 (BCAR3 adaptor protein, NSP family member)
- BICC1 (BicC family RNA binding protein 1)
- CAV1 (caveolin 1)
- CAV2 (caveolin 2)
- CAVIN1 (caveolae associated protein 1)
- CCN1 (cellular communication network factor 1)
- CD59 (CD59 molecule (CD59 blood group))
- CDC42BPA (CDC42 binding protein kinase alpha)
- CHST3 (carbohydrate sulfotransferase 3)
- COL12A1 (collagen type XII alpha 1 chain)
- CRIM1 (cysteine rich transmembrane BMP regulator 1)
- CTTN (cortactin)
- CTTNBP2NL (CTTNBP2 N-terminal like)
- DCBLD2 (discoidin, CUB and LCCL domain containing 2)
- DOCK1 (dedicator of cytokinesis 1)
- DST (dystonin)
- EGFR (epidermal growth factor receptor)
- EHD2 (EH domain containing 2)
- EMP1 (epithelial membrane protein 1)
- EPAS1 (endothelial PAS domain protein 1)
- EPS8 (EGFR pathway substrate 8, signaling adaptor)
- F3 (coagulation factor III, tissue factor)
- FAM114A1 (family with sequence similarity 114 member A1)
- FKBP9 (FKBP prolyl isomerase 9)
- FRMD6 (FERM domain containing 6)
- GNG12 (G protein subunit gamma 12)
- GPRC5A (G protein-coupled receptor class C group 5 member A)
- GPX8 (glutathione peroxidase 8 (putative))
- ITGA3 (integrin subunit alpha 3)
- ITGAV (integrin subunit alpha V)
- ITGB5 (integrin subunit beta 5)
- ITPRIPL2 (ITPRIP like 2)
- KIFC3 (kinesin family member C3)
- KIRREL1 (kirre like nephrin family adhesion molecule 1)
- KITLG (KIT ligand)
- LAMA3 (laminin subunit alpha 3)
- LAMB1 (laminin subunit beta 1)
- LAMB2 (laminin subunit beta 2)
- LAMB3 (laminin subunit beta 3)
- LAMC1 (laminin subunit gamma 1)
- LIMCH1 (LIM and calponin homology domains 1)
- ME1 (malic enzyme 1)
- MET (MET proto-oncogene, receptor tyrosine kinase)
- MITF (melanocyte inducing transcription factor)
- MYO10 (myosin X)
- MYO1E (myosin IE)
- MYOF (myoferlin)
- NCKAP1 (NCK associated protein 1)
- NR2F2 (nuclear receptor subfamily 2 group F member 2)
- NRP1 (neuropilin 1)
- OSMR (oncostatin M receptor)
- P4HA2 (prolyl 4-hydroxylase subunit alpha 2)
- PALLD (palladin, cytoskeletal associated protein)
- PARVA (parvin alpha)
- PDLIM5 (PDZ and LIM domain 5)
- PLOD2 (procollagen-lysine,2-oxoglutarate 5-dioxygenase 2)
- PLS3 (plastin 3)
- PLSCR4 (phospholipid scramblase 4)
- PMP22 (peripheral myelin protein 22)
- PPFIBP1 (PPFIB scaffold protein 1)
- PPIC (peptidylprolyl isomerase C)
- PRRG1 (proline rich and Gla domain 1)
- PTGR1 (prostaglandin reductase 1)
- PTPN14 (protein tyrosine phosphatase non-receptor type 14)
- PTPN21 (protein tyrosine phosphatase non-receptor type 21)
- PXDC1 (PX domain containing 1)
- RAI14 (retinoic acid induced 14)
- RAPH1 (Ras association (RalGDS/AF-6) and pleckstrin homology domains 1)
- RASAL2 (RAS protein activator like 2)
- RASSF8 (Ras association domain family member 8)
- RND3 (Rho family GTPase 3)
- RNF217 (ring finger protein 217)
- S100A16 (S100 calcium binding protein A16)
- SDC4 (syndecan 4)
- SEMA3C (semaphorin 3C)
- SEPTIN10 (septin 10)
- SGMS2 (sphingomyelin synthase 2)
- SH3D19 (SH3 domain containing 19)
- SNAI2 (snail family transcriptional repressor 2)
- SPATS2L (spermatogenesis associated serine rich 2 like)
- SRPX2 (sushi repeat containing protein X-linked 2)
- STARD13 (StAR related lipid transfer domain containing 13)
- SYNC (syncoilin, intermediate filament protein)
- TANC1 (tetratricopeptide repeat, ankyrin repeat and coiled-coil containing 1)
- TEAD1 (TEA domain transcription factor 1)
- TGFB2 (transforming growth factor beta 2)
- TJP1 (tight junction protein 1)
- TM4SF1 (transmembrane 4 L six family member 1)
- UACA (uveal autoantigen with coiled-coil domains and ankyrin repeats)
- WWTR1 (WW domain containing transcription regulator 1)
- YAP1 (Yes1 associated transcriptional regulator)

Gene set: Papillary renal cell carcinoma ORPHA:319298
